Organism: Homo sapiens
Source: TargetScan Human 7.2
Method: predicted from conserved seed matches in 3' UTRs; 8mer sites are usually the strongest, then 7mer-m8 and 7mer-A1

Predicted targets whose best site is 7mer-a1 (397):
ADGRA2, SMPD3, CRYBG3, TRAPPC6B, INSIG2, GAD1, PNRC2, GOSR1, ZNRF2, EN2, GFPT1, BEND4, MAP2K3, MYCBP, PLEKHA6, SYT14, SGMS1, SMARCA5, TM9SF3, GPRASP2, IGF2BP1, TSNAX, DUSP6, TNS1, USP49,
BCAT2, TBL1XR1, SHB, SLC7A1, TAF4B, COPZ1, ANP32B, CDH11, RUNX1, SLAIN2, ANGEL1, SYNJ2BP, SENP6, ZNF362, PRRT3, RSPRY1, PPP2R2A, PHF13, ADPGK, LMTK1, GJA9, AC012215.1, IFT56, NUTF2, ADGRL2,
SAR1B, GPC4, AMOTL1, THOC5, APBA1, SMPD4, SDC1, CEP170B, PRKCA, PCDH10, RAI14, ADCY9, PSME3, SLITRK4, ZBTB7C, POLR3G, FYCO1, RAP1B, ARCN1, GBA1, NOP9, SNX30, PTPRK, EBF1, ABAT,
UBN1, GJC1, UBE3A, VGLL2, PHAF1, CNP, ATXN3, KIF5C, LSM14A, RAB5B, ILRUN, GDE1, SALL4, CDH1, FOXRED2, ANKRD40, PPM1A, SLC38A4, KSR1, RPP14, ADCY6, VDAC3, KIAA0930, IPO13, KDM5A,
TLCD5, SH3PXD2A, CLCN6, NCOA7, COL18A1, HIPK2, MYO1D, NRP1, MCM10, SP4, CERS6, ALG10B, MINDY2, KHNYN, H3-3B, ANXA2, PIM3, PHF21A, TRAM1, RFX1, STIMATE, TMEM200C, SYNGR2, PJA2, SH3GLB1,
CBL, BTBD7, MBD5, S100PBP, VAX1, LIFR, RPS6KA2, PIRT, NHLH2, FAM135B, PIK3CB, CREB3L2, NCBP3, TENM4, CFAP58, SSX2IP, SOCS2, CHST14, FXR1, CCSER1, ITGA6, GPATCH8, FMR1, PITPNC1, SOAT1,
CLIC4, TRIP12, GPR37L1, SEMA6D, SHISA6, ARFGEF3, PTPRJ, AK2, AJUBA, ETS1, SBNO1, SHROOM3, ZC3H10, RPH3A, ARFGEF1, B4GALNT1, SHMT1, ELL, FGF14, SLC1A1, UBR5, AAK1, LMX1A, EGLN3, KIAA1549L,
ZNF646, CHMP1B, STMN1, FAM169A, NARF, SGK3, FBXO33, CHSY1, PPARD, KPNB1, ISL1, CPT1A, SLFN12, PHIP, FGF5, SIRAL2, PDK3, CTDSP2, TCF7, APPBP2, HSPA13, KDM2A, RAD51, RERE, SRC,
SPTSSB, ASXL2, FOXO1, ZNF236, COLEC12, RPS6KA6, IRF1, USP14, IGF1, ATP7A, FAM43B, GPC6, ZFHX4, TMEM248, TFRC, EPAS1, PPP4R3A, IPO11, NPFFR1, ZDHHC7, SLC39A13, MICALL1, HSP90AA1, GALNT1, C8orf44-SGK3,
IGF2R, NPLOC4, TES, YAP1, PEG3, PCDH9, ADAM10, RCOR1, ERMP1, ZBTB26, ZBTB44, ZFHX3, PTCH1, CNOT7, RAP2A, RNF38, RASA2, MYLK, ZBTB4, CREBZF, FOXN3, WAPL, SYT4, ATF7IP, ZBTB39,
ABCA1, SNAP23, WDR41, AGAP1, RORB, CNOT1, CCDC126, TIMCC, OIP5, NEO1, TCF19, THBS2, CCNQ, CCDC186, RNF11, DDX3X, CNIH4, CLMN, CPEB1, HAPLN1, MYO19, CDK18, NPM1, KIF13B, CHD3,
PAX5, UPF3B, DACT3, DIPK2A, PLAG1, CYTH3, ZNF618, FBXL16, EVI5, KLF7, PHLDB1, RXRA, CBLN4, ELMOD2, AFF1, MACIR, TNKS2, CHMP2B, MTHFD1L, OXSR1, EXTL3, GCFC2, EFNA5, BNC2, LSM11,
HES1, LMBRD2, ATXN1, MLLT3, AHDC1, CC2D1A, ATOH8, CTDP1, ELAVL2, ACTN2, GTPBP1, RNF44, PPIP5K2, NMT2, GEMIN5, XYLT1, UTRN, NLGN4X, ACVR1C, PSEN1, ARHGAP31, WARS2, SLITRK2, BAZ2B, SRF,
KCNH5, CBFA2T2, C21orf91, ARL1, KDM7A, PTGFRN, UBN2, SLC7A8, ZNF367, RELCH, KICS2, WSB1, SH3BP4, PLEKHA1, DCBLD2, COG3, VCL, NCOA3, STN1, ZNF248, ERG, NACC1, SLC71A1, WIZ, SRSF1,
ZNF629, PAQR5, KLHL24, PAK6, POFUT2, SERAC1, FRMD4A, MAPK4, NSL1, ALG10, PPIP5K1, DENND2C, HECTD1, EFNA1, REEP5, MEX3A, EFEMP1, UBE2H, EN1, AK4, ELAVL4, AMOTL2, ENTPD1, RUNDC3B, ATP8A1,
SMURF1, MTF2, EML5, MME, PTMA, BTG2, CISD3, SRPK1, KLF13, GPBP1L1, MFAP3L, PTGES3L, NCOA2, TSPAN9, IL6ST, RCAN2, JADE2, FAM8A1, TRIM66, WIPF1, HM13, DDX3Y

Predicted targets whose best site is 7mer-m8 (550):
MGA, ZBTB21, TMCC1, PDGFC, SGMS2, LARP1, PLXNA4, ASIC1, RPAP2, LPP, DIAPH2, SLC31A2, SPATS2, FAM199X, PDE3B, SMARCD2, ESYT2, SUDS3, H2AC8, KIAA1217, BICRAL, CAPZA1, RYBP, PHF19, MAP3K1,
RHOBTB1, PTCHD4, SLC33A1, GAB2, TBCEL, CDK8, SLC25A36, PHF20L1, NIPAL3, JDP2, UBE2Q1, GBA2, PTPRT, RAP2C, TNRC6B, CXCR4, MAP2K7, RFX3, ACTR1A, UNC13A, PIK3C2A, YIPF4, GSKIP, M6PR, PRPS2,
ACOT7, NFKB1, NPTX1, DYNC1LI2, DUSP8, MAN1A2, C5orf24, HK2, CUL4A, SAP30L, DRP2, KYAT3, PDE7A, MBNL1, OSBPL3, INSYN2B, HIC1, LAMP1, KLKB1, XRN1, POU6F2, GOLPH3, SLC10A3, OPTN, RNF169,
DENND1A, NAP1L1, SPART, P4HA2, PRUNE1, ZBTB7B, ENTPD7, TBC1D2B, VAMP1, SNIP1, KNSTRN, SZRD1, C1orf56, FAF2, LASP1, FSTL1, PRDM1, CNTN4, HCN2, VAT1, OGDHL, GALNT4, WNT4, DST, BCL6,
H4C8, TBC1D8, ZBTB35, FBXL3, FRYL, ZBTB1, GPAM, ARID1B, FRY, GCLM, PITPNM2, IL6R, DEDD, ABCG4, PTBP1, CHST9, POU2F3, ARPC1A, AGFG2, FSD1L, ACVR1B, CCDC50, NEK1, GSK3B, LIN7C,
ATP6V0E1, ANKH, TNRC6A, SHC1, CSNK1G2, COL4A2, ANKRD12, DEDD2, NFASC, DNAJB1, TAB3, SPECC1L, MAP3K2, PAIP2B, FNDC3B, REST, SLC27A4, C1QL1, UBR2, SMARCE1, PDE7B, LGALSL, SLC19A2, KIF21A, YRDC,
TRIM55, QKI, CHST15, PTAR1, TOX4, SLC26A2, CD47, TIPE3, RASAL2, TTC31, DIO2, DBNL, ARL4C, FBXO28, RAB8A, RABEP2, SCYL3, MPP3, KIAA1958, CCNJ, TMEM33, FGF9, CREB5, PEX5L, MIER3,
PGAP1, PRLR, NCOR2, PYGO2, LRRC40, AP2M1, ATF2, GLCCI1, ENPP6, ANKRD52, TOMM20, HOXA11, UBFD1, RORA, FGF12, PARVA, TULP4, VAMP3, RAN, RNF19B, ENAH, ADAMTS5, ZNF354A, SLC30A6, SIK3,
C7orf25, KIF1C, DCTN1, LRRC1, FMC1-LUC7L2, TGM2, KIAA2013, ENSG00000258989, PURA, GIGYF1, MYRF, ADD2, UBXN7, UNC5D, SRSF6, SRCAP, RNF128, ADAM11, GRHL1, MAML2, RASD2, RBFOX2, TIMM23, KCNK10, AUH,
MMP15, AEBP2, HOXB1, TNKS, RFX7, ZBTB7A, KCNQ3, TSPAN18, RIC3, CELF6, TLK1, SORT1, NUS1, PABPC4L, DHX40, SENP1, TTYH2, MARCHF6, ARPP21, PCNP, TGOLN2, SLC18A2, ERBIN, CACNB2, SLC25A33,
PITPNM3, SYT10, DYRK1A, MAP1A, NR2E1, MAP7, PRDM10, EGR3, ABI1, LIN7A, KLHL1, SCN2B, C7, FBXL19, SSR3, PHF24, IFFO2, TSPAN15, ZNF365, PALM2, ALCAM, TRPM7, GRID2, RP2, PKIB,
UBE2W, CA7, GRAMD4, MAF, TBC1D4, SHISA5, DCAF10, GALNT16, SRP19, GUCY1A2, GOT1, POC1B-GALNT4, ATP1B1, PLXNA2, SNX7, CERS2, CCAR2, ALPL, COLGALT2, H2AC13, LRRC8C, DPF3, SORBS3, SPTBN2, KCTD10,
SMURF2, STX1A, EPHB2, DYRK2, RBM24, SCUBE2, PPAT, NRF1, DNAJA4, SPTSSA, CBX6, LZTS2, HMG20A, TLN1, RIMS3, ATF1, LHX5, BICC1, TRIM2, ELOVL4, PPP2R5D, CLCN5, ARHGAP39, NFIA, DESI1,
JAKMIP2, KCNB1, SLC45A4, CACNA1E, PTEN, EOGT, FOXP2, SERBP1, PAK6-AS1, RNF24, LUC7L2, TENT5C, PANK3, UCP3, CNOT2, DICER1, SLC35B3, OPCML, ALG9, FOXO3, RNF144A, RAB27B, ATOX1, MYO10, HAS2,
PRRT2, PCSK2, EPG5, NFIC, PHTF2, PALMD, PTPA, MARCHF1, MAP1B, IGFBP3, DOT1L, ADAMTS18, PARG, SON, SLC5A3, EDEM3, CLCN4, HOOK3, ZNF319, PLBD1, CAP1, FGF18, RUNX1T1, SYT9, EVI5L,
ZNF48, CRIM1, OTUD3, GJA3, PCSK6, BCLAF1, MED29, PHACTR4, SLC25A35, PCDH17, GABRB1, GDNF, C2CD2, GREB1, SLC22A23, RFX6, THAP2, ZBTB14, OTUD4, FAM117A, RANBP2, CDK13, TASOR, IL1RAPL1, HOXA10-HOXA9,
FNIP2, ZBTB38, SIN3A, RHOJ, IKZF2, PHF8, GTPBP3, FAM81A, AMER1, ZNF783, UQCC6, MMP16, SHC3, MARCKS, AFAP1, ARHGAP24, KIF26B, LURAP1L, CTDNEP1, SUPT7L, GOPC, ADARB2, EIF4E, SPRYD4, CNOT6L,
ATL2, FRMD6, SLC5A6, A1CF, LDLRAD3, USP31, KCNK3, GRSF1, ARHGDIA, AGFG1, PDE3A, FAM117B, BRPF3, MGAT1, PSMD9, AP4E1, SELENOI, OTUD7B, HCFC2, LHFPL6, TRABD2B, CECR2, SPAG9, LIN28B, GXYLT1,
SLC30A3, CNNM4, CALCOCO2, SUSD6, WDR7, PPP6R3, NCAPG, TM4SF5, KLF5, HLTF, DOCK9, SHH, GABBR2, TET2, ALAD, DIAPH1, SEC23IP, ORAI2, DDX17, FAM107B, NOTCH2, ZBTB37, SLC44A5, FAM13C, WDR59,
FGF10, EIF5A2, PCSK5, PHOSPHO1, HECW2, PCDH1, AMER2, NME4, PTBP2, PAK2, CSGALNACT1, S1PR3, PPIL2, FZD5, SLC9A7, PIK3R3, BTBD10, SNTB2, SACS, DOLPP1, NLGN2, CARM1, INSIG1, REEP4, BRD4,
SIK1, MRFAP1, BMAL2, NFIB, LRBA, AGAP2-AS1, FLRT3, UBE4B, FNIP1, IKZF4, KLF12, ABL2, LIN28A, SEZ6, ZNF660, CCDC138, ZDHHC5, B3GALNT2, ARX, VANGL1, DTD1, TAFA4, NEBL, MKRN2, DR1,
TGFBR1, GNPNAT1, DCC, RTN4RL1, KLK15, PLBD2, RAB33B, NDRG1, FOXQ1, SHISA2, FURIN, PPP1R13B, GJD2, DGCR8, GPR26, FBXW2, HOXD1, ANO6, ARHGEF2, STAC, CNTN3, FAAP100, SH3BGRL2, ARID1A, EMX1

Predicted targets whose best site is 8mer (441):
PNPT1, ZNF704, COL9A1, SPTLC2, TMEM87B, CEP104, ACTR3, RAPH1, FOXG1, EHD4, SLC25A24, ITPRIPL2, ANKRD13A, SYT1, ULK2, RTF1, SRSF10, PDZK1, PLD1, MARVELD2, TSC22D2, ID4, SFMBT1, SIX4, SIM1,
ITGB4, KITLG, ICMT, SLC39A9, TENT5A, FBN2, TGFBI, HIPK3, COL15A1, GCH1, VGLL4, SIX5, JPT2, KIRREL1, TMEM63A, PSD3, WDTC1, FBXL20, NPY2R, SERINC5, YBX3, HUNK, KCNK4, ARID3B, SHC2,
MEF2C, VPS13B, ARK2N, ZNF655, CCSER2, ONECUT3, TPM3, TNFRSF21, C4orf46, CMTR2, ZNF395, YPEL2, SHTN1, U2SURP, MDGA2, MAP3K3, KLHL42, DGKH, INHBB, STK38L, TBPL1, MAGT1, ITIH6, ST3GAL2, GABPB2,
HYCC2, AMMECR1, ST8SIA4, SLC16A10, PIGZ, GABRB2, HMGA2, RNF146, MAP2K2, ASXL3, ENPEP, PDK4, RC3H1, HDAC5, TNC, HLCS, DNAJC3, EIF4E3, RHOA, ASXL1, NID1, ATP11B, MAPKAPK2, RIMS2, HIC2,
MYO9A, CHST4, SLC44A1, VRTN, SOS1, TESK2, PTBP3, CEP350, INHBA, GNA14, TTBK2, ICA1, POU2F1, TMEM170B, RNF19A, SCRIB, ISL2, PIGG, DLX3, KCNMB2, RAB11FIP4, SHROOM4, CNTFR, MYO1C, NR5A2,
RMND5A, DYNC1I2, KIAA1614, SLC30A5, ASB7, TMEM38A, TRAF3, ZBED3, ZC3H12A, ARMCX2, CCDC144A, CMTM6, RNF150, VWA7, DSTYK, SFXN2, FOXP1, LRCH4, MRE11, CCDC88A, TRIM71, RPS6KA4, ARF6, RANBP17, AKAP19,
SCUBE3, UHMK1, ADGRA1, EPHB4, AP1S3, KIAA1549, WASF2, RHOQ, KCNA1, SNU13, ZIC5, APOOL, ENTPD5, TENT5D, HMGXB3, EXT1, ESYT1, CCNE2, TAL2, P3H1, PTCHD1, PHLDB2, CCDC6, VCAN, ITM2C,
FBRS, LYVE1, TXNDC5, PPCS, GALNT3, MYH9, CLDN14, UBASH3B, LDLRAP1, IGF2BP3, SNX25, VAV3, SYAP1, DYRK1B, BACE1, NMT1, KLHL18, SH3PXD2B, CARD19, MDGA1, PLPP6, NSUN3, BEND3, PCGF6, FRMPD4,
ONECUT2, FBXL2, CCDC43, SLC6A6, CHRM3, EIF5, STAM, PTPRG, SLC20A2, ADAMTS3, ZNF394, SDC2, ENPP1, PCDH7, SRGAP3, RAB34, TMEM164, RNF111, GRIK3, MCMBP, NFATC3, TMEM109, RAD9B, PPTC7, SOCS5,
SLC39A14, UBE2Z, PIP4K2B, SAMD8, BRAF, PPARA, CDYL2, ATP11A, ENSG00000249967, MRTFB, STARD13, MARVELD1, CREBRF, RABGEF1, PPM1F, ARHGEF17, FHL5, L3MBTL4, UNC80, GDF11, RBMS3, HS3ST3B1, ZBTB41, CPEB4, CCNDBP1,
MAEA, TGFBR2, SOCS4, NLN, PRKG2, PWWP3B, IKZF5, NXPE3, SMAP2, ADGRL1, SMOC2, LRIG2, DENND3, PRDM6, PAK3, GZF1, CCNT2, ZDHHC20, ESRRB, MAP3K20, PIGM, TAFA5, PAK4, CCNT1, AR,
CSNK1A1, AGO3, SLC14A1, ADCY5, SLC6A12, ONECUT1, MICAL2, RNF115, MBTPS1, ZDHHC21, MLXIP, ILDR2, SENP8, NAGS, RASSF3, CPEB3, CLOCK, ANK2, TNFAIP8, KCTD12, MYH1, PDCD6IP, KCNJ2, SLC50A1, LEP,
DSE, CNNM2, SMC1A, TBC1D22A, DCUN1D4, SLC9A1, STK3, GFAP, CPEB2, IGF2BP2, WEE1, ARFGEF2, DOK6, FREM2, BLTP3A, REEP3, FBN1, CAMKK2, ZBTB34, OPN3, PKP4, SHROOM2, TRIM44, KLHDC10, PCGF5,
PXDN, HOXB13, PBRM1, FYTTD1, ITPKC, POU2F2, AP1S2, CNNM1, PLSCR3, DIXDC1, DGKB, KCNN3, CXCL11, SIRT1, FKBP7, DDHD2, CC2D1B, RALGDS, CTNNA1, TRERF1, TLNRD1, WDR6, ANO1, CBX5, MICAL3,
SGSM1, NID2, ELAVL1, USP6, PRRX1, IMPG1, SH2B3, SYNJ1, MTMR2, COG6, BAHD1, PER2, ERICH3, CCNG1, PACSIN1, TENM1, SLC4A1, SLC6A2, CBX7, UBE3C, MIGA2, KIF13A, GPR153, FOXN2, TC2N,
CREG2, C2orf15, AMBRA1, STT3B, WIPI2, BEST3, NTNG1, SREK1IP1, PLPPR5, DCTN2, UNKL, MYOCD, EMB, DRD2, RBMS1, PEAK1, RAB3IL1, ZEB2, AP3B1, SASS6, STEAP3, SLC8A1, FOXP4, CDX2, DLGAP2,
EPHA7, LZTS3, GMEB2, NALF2, GPR137C, COL19A1, COL27A1, BPNT2, MYPN, FAHD2A, CLCA2, NHSL1, SACK1B, CCNI, ITM2B, ATG14, BCL2L11, PDGFRB, SLITRK3, KCTD2, UACA, RASGRF2, HIPK1, IPO4, TWNK,
BAG4, TMTC1, ZBTB20, NEDD4, DDI2, CDC73, DNAJC14, ZKSCAN1, ADAMTS9, SP8, ANKRD29, IGFBP7, MTHFD2, CALB2, SNRK, ATP8B2

microRNA family: miR-9-5p
